Organism: Arabidopsis thaliana
Source: Gene Ontology annotations
Aspect: biological process
Evidence codes: IBA biological aspect of ancestor; IMP mutant phenotype

Genes annotated directly (2):
- AT1G21790 (TRAM, LAG1 and CLN8 (TLC) lipid-sensing domain containing protein): involved in, IBA
- HIT1 (Membrane trafficking VPS53 family protein): involved in, IMP PMID:21398432

Further genes annotated to more specific terms (6):
APG9 KMS1 AT2G04940 HIR2 KMS2 SYTA

GO term: plasma membrane organization
A process that is carried out at the cellular level which results in the assembly, arrangement of constituent parts, or disassembly of the plasma membrane.
Identifier: GO:0007009
Synonyms: plasma membrane organisation
Parent terms: is a membrane organization; part of endomembrane system organization
Child terms with annotated genes: plasma membrane repair (1); plasma membrane phospholipid scrambling (4); plasma membrane raft organization (1)
